# Brain atrophy

Organism: Homo sapiens
Source: DisGeNET, all sources
Class: Disease or Syndrome

Score 0.1 to 0.3 (66):
- GRN (granulin precursor)
- MAPT (microtubule associated protein tau)
- PSEN1 (presenilin 1)
- TMEM106B (transmembrane protein 106B)
- C9orf72 (C9orf72-SMCR8 complex subunit)
- GRID2 (glutamate ionotropic receptor delta type subunit 2)
- XPA (XPA, DNA damage recognition and repair factor)
- PTPN23 (protein tyrosine phosphatase non-receptor type 23)
- CHMP2B (charged multivesicular body protein 2B)
- ADAR (adenosine deaminase RNA specific)
- APOE (apolipoprotein E)
- ASPA (aspartoacylase)
- CAD (carbamoyl-phosphate synthetase 2, aspartate transcarbamylase, and dihydroorotase)
- CAPN1 (calpain 1)
- FGFR3 (fibroblast growth factor receptor 3)
- GLUL (glutamate-ammonia ligase)
- GRM7 (glutamate metabotropic receptor 7)
- HNRNPA1 (heterogeneous nuclear ribonucleoprotein A1)
- HNRNPA2B1 (heterogeneous nuclear ribonucleoprotein A2/B1)
- ITPA (inosine triphosphatase)
- KIF5B (kinesin family member 5B)
- NAGLU (N-acetyl-alpha-glucosaminidase)
- NDUFS1 (NADH:ubiquinone oxidoreductase core subunit S1)
- NDUFS2 (NADH:ubiquinone oxidoreductase core subunit S2)
- NDUFV1 (NADH:ubiquinone oxidoreductase core subunit V1)
- NDUFV2 (NADH:ubiquinone oxidoreductase core subunit V2)
- PODXL (podocalyxin like)
- POLG (DNA polymerase gamma, catalytic subunit)
- VCP (valosin containing protein)
- EPM2A (EPM2A glucan phosphatase, laforin)
- ST7 (suppression of tumorigenicity 7)
- USP9X (ubiquitin specific peptidase 9 X-linked)
- SYNJ1 (synaptojanin 1)
- AP4M1 (adaptor related protein complex 4 subunit mu 1)
- ZNF592 (zinc finger protein 592)
- DNAJC6 (DnaJ heat shock protein family (Hsp40) member C6)
- RNASEH2A (ribonuclease H2 subunit A)
- YME1L1 (YME1 like 1 ATPase)
- TREX1 (three prime repair exonuclease 1)
- SAMHD1 (SAM and HD domain containing deoxynucleoside triphosphate triphosphohydrolase 1)
- NECAP1 (NECAP endocytosis associated 1)
- PGAP2 (post-GPI attachment to proteins 2)
- TPRKB (TP53RK binding protein)
- MBTPS2 (membrane bound transcription factor peptidase, site 2)
- WWOX (WW domain containing oxidoreductase)
- TREM2 (triggering receptor expressed on myeloid cells 2)
- TRMT5 (tRNA methyltransferase 5)
- ZNF335 (zinc finger protein 335)
- IFIH1 (interferon induced with helicase C domain 1)
- RNASEH2B (ribonuclease H2 subunit B)
- ALG13 (ALG13 UDP-N-acetylglucosaminyltransferase subunit)
- RNASEH2C (ribonuclease H2 subunit C)
- WDR73 (WD repeat domain 73)
- SERAC1 (serine active site containing 1)
- TIMM50 (translocase of inner mitochondrial membrane 50)
- TBCK (TBC1 domain containing kinase)
- ST7-AS2 (ST7 antisense RNA 2)
- ADAT3 (adenosine deaminase tRNA specific 3)
- WDR81 (WD repeat domain 81)
- NDUFA11 (NADH:ubiquinone oxidoreductase subunit A11)
- NAXE (NAD(P)HX epimerase)
- TANGO2 (transport and golgi organization 2 homolog)
- HGSNAT (heparan-alpha-glucosaminide N-acetyltransferase)
- NHLRC2 (NHL repeat containing 2)
- KIF7 (kinesin family member 7)
- NHLRC1 (NHL repeat containing E3 ubiquitin protein ligase 1)

Score below 0.1, mostly text-mined (116):
- BDNF (brain derived neurotrophic factor)
- NEFL (neurofilament light chain)
- SPTAN1 (spectrin alpha, non-erythrocytic 1)
- CLU (clusterin)
- CSF2 (colony stimulating factor 2)
- HTT (huntingtin)
- HLA-DRB1 (major histocompatibility complex, class II, DR beta 1)
- LAMC2 (laminin subunit gamma 2)
- BIN1 (bridging integrator 1)
- CLN5 (CLN5 lysosomal BMP synthase)
- FMR1 (fragile X messenger ribonucleoprotein 1)
- IFNB1 (interferon beta 1)
- IGFBP2 (insulin like growth factor binding protein 2)
- IL6 (interleukin 6)
- NRGN (neurogranin)
- P4HB (prolyl 4-hydroxylase subunit beta)
- TNF (tumor necrosis factor)
- AGPS (alkylglycerone phosphate synthase)
- AKR1A1 (aldo-keto reductase family 1 member A1)
- TARDBP (TAR DNA binding protein)
- RBM45 (RNA binding motif protein 45)
- ADH1B (alcohol dehydrogenase 1B (class I), beta polypeptide)
- ALDH2 (aldehyde dehydrogenase 2 family member)
- ANK3 (ankyrin 3)
- APP (amyloid beta precursor protein)
- AVP (arginine vasopressin)
- CEACAM1 (CEA cell adhesion molecule 1)
- TSPO (translocator protein)
- CD14 (CD14 molecule)
- CD33 (CD33 molecule)
- CDK5 (cyclin dependent kinase 5)
- CDKN2A (cyclin dependent kinase inhibitor 2A)
- TPP1 (tripeptidyl peptidase 1)
- CLN3 (CLN3 lysosomal/endosomal transmembrane protein, battenin)
- CCR5 (C-C motif chemokine receptor 5)
- CRP (C-reactive protein)
- CRYGD (crystallin gamma D)
- CTSB (cathepsin B)
- ACE (angiotensin I converting enzyme)
- DPYS (dihydropyrimidinase)
- DRD2 (dopamine receptor D2)
- ENO2 (enolase 2)
- FBLN1 (fibulin 1)
- FGF1 (fibroblast growth factor 1)
- FGF2 (fibroblast growth factor 2)
- GGT1 (gamma-glutamyltransferase 1)
- GLUD2 (glutamate dehydrogenase 2)
- GPT (glutamic--pyruvic transaminase)
- GSTP1 (glutathione S-transferase pi 1)
- HFE (homeostatic iron regulator)
- HSPA5 (heat shock protein family A (Hsp70) member 5)
- IFNA1 (interferon alpha 1)
- IFNA13 (interferon alpha 13)
- CXCL8 (C-X-C motif chemokine ligand 8)
- LBR (lamin B receptor)
- LTA (lymphotoxin alpha)
- ATXN3 (ataxin 3)
- MPO (myeloperoxidase)
- MTR (5-methyltetrahydrofolate-homocysteine methyltransferase)
- NUCLEOLIN (nucleolin multifunctional protein)
- PCCA (propionyl-CoA carboxylase subunit alpha)
- PCK1 (phosphoenolpyruvate carboxykinase 1)
- PLP1 (proteolipid protein 1)
- PLXNA2 (plexin A2)
- PRSS3 (serine protease 3)
- PVR (PVR cell adhesion molecule)
- RAG1 (recombination activating 1)
- RARS1 (arginyl-tRNA synthetase 1)
- ATXN1 (ataxin 1)
- SCN2A (sodium voltage-gated channel alpha subunit 2)
- CCL2 (C-C motif chemokine ligand 2)
- CXCL12 (C-X-C motif chemokine ligand 12)
- SNAP25 (synaptosome associated protein 25)
- SNCA (synuclein alpha)
- SORL1 (sortilin related receptor 1)
- CDKL5 (cyclin dependent kinase like 5)
- TGFB1 (transforming growth factor beta 1)
- TIMP4 (TIMP metallopeptidase inhibitor 4)
- TLR2 (toll like receptor 2)
- TLR3 (toll like receptor 3)
- TTR (transthyretin)
- VEGFA (vascular endothelial growth factor A)
- VIP (vasoactive intestinal peptide)
- FGF23 (fibroblast growth factor 23)
- PICALM (phosphatidylinositol binding clathrin assembly protein)
- HDAC3 (histone deacetylase 3)
- LGI1 (leucine rich glioma inactivated 1)
- CD163 (CD163 molecule)
- KL (klotho)
- ADIPOQ (adiponectin, C1Q and collagen domain containing)
- MED20 (mediator complex subunit 20)
- ABCC9 (ATP binding cassette subfamily C member 9)
- KCNMB2 (potassium calcium-activated channel subfamily M regulatory beta subunit 2)
- SPON1 (spondin 1)
- WDR45 (WD repeat domain 45)
- NINL (ninein like)
- ATP13A2 (ATPase cation transporting 13A2)
- CD2AP (CD2 associated protein)
- GCA (grancalcin)
- TPSG1 (tryptase gamma 1)
- SETBP1 (SET binding protein 1)
- HPGDS (hematopoietic prostaglandin D synthase)
- PADI1 (peptidyl arginine deiminase 1)
- DNMT3L (DNA methyltransferase 3 like)
- PDIA2 (protein disulfide isomerase family A member 2)
- FTO (FTO alpha-ketoglutarate dependent dioxygenase)
- NARS2 (asparaginyl-tRNA synthetase 2, mitochondrial)
- PGAP1 (post-GPI attachment to proteins inositol deacylase 1)
- NANP (N-acetylneuraminic acid phosphatase)
- TGM6 (transglutaminase 6)
- MIR126 (microRNA 126)
- MIR494 (microRNA 494)
- GGTLC5P (gamma-glutamyltransferase light chain 5 pseudogene)
- GGTLC3 (gamma-glutamyltransferase light chain family member 3)
- GGT2P (gamma-glutamyltransferase 2, pseudogene)
- GGTLC4P (gamma-glutamyltransferase light chain 4 pseudogene)

UMLS: C4551584
